GO term: regulation of mRNA processing
Species: Sus scrofa
Database: Gene Ontology annotations
Description: Any process that modulates the frequency, rate or extent of mRNA processing, those processes involved in the conversion of a primary mRNA transcript into a mature mRNA prior to its translation into polypeptide.
Identifier: GO:0050684
Parent terms: is a regulation of mRNA metabolic process
Regulates: regulates mRNA processing
Child terms with annotated genes: regulation of mRNA 3'-end processing (6); regulation of mRNA splicing, via spliceosome (72); positive regulation of mRNA processing (8); negative regulation of mRNA processing (10)
Aspect: biological process
Evidence codes: IBA biological aspect of ancestor; IEA electronic annotation

Genes annotated directly (6):
- A0A8W4FLF1: involved in, IBA
- DHX9 (DExH-box helicase 9): involved in, IBA; IEA
- NCBP1 (nuclear cap binding protein subunit 1): involved in, IBA
- PTCD2 (pentatricopeptide repeat domain 2): involved in, IEA; IBA
- SRPK1 (SRSF protein kinase 1): involved in, IBA; IEA
- SRPK3 (SRSF protein kinase 3): involved in, IBA

Genes annotated directly: involved in, IEA (4):
RBM8A SAP18 RNPS1 MAGOH

Further genes annotated to more specific terms (72):
CDC73 SRRM1 H1-3 RBFOX1 KHDRBS3 SRSF7 FMR1 SRSF12 SRSF3 HNRNPL WTAP CCNL2 NOVA2 HNRNPA1 RBM11 RBM15B NOVA1 RBM14 RBM4B THRAP3 A0A5G2QV38 RBM20 SON RBM15 TIAL1
SNW1 TIA1 RBM5 NCBP2 RBM24 PTBP1 KHDRBS2 RBM39 METTL16 NUP98 RBFOX2 CELF4 RBFOX3 LOC102165761 PRDX6 EIF4A3 SRSF1 ARGLU1 CCNL1 CLP1 A0A286ZI50 SRSF5 CELF5 PUF60 PCBP4
CELF6 RBM23 NSRP1 LARP7 SRSF9 SRSF4 SRSF2 RBM25 RBM7 MYOD1 RPS6KB1 HNRNPK U2AF2 QKI CSTF1 YTHDC1 SRRM4 CSTF3 JMJD6 SRSF10 F1SF34 ZBTB7A
